# 21NT

Organism: Homo sapiens
Source: Enrichr library DepMap CRISPR GeneDependency CellLines 2023
Set type: genes whose CRISPR knockout reduces the fitness of a cancer cell line
Resource: https://depmap.org/

Genes (263):
ACACA, ADSS2, AGAP2, AGAP9, ALG10B, AMBRA1, ANAPC13, AQP7, ARF1, ARHGAP11A, ARHGEF7, ARID5A, ARMC5, ATP5MC2, ATP5ME, ATP5MG, BIRC6, BRCA1, BRCA2, C1QBP, C1QTNF5, C2orf68, CA5A, CACNB3, CACYBP,
CAD, CASC3, CBLL1, CCDC144A, CCDC9, CCNB1IP1, CDK6, CIT, CLCC1, CNN2, CNOT11, CNOT7, COA3, COA5, COASY, COX4I1, COX6B1, COX6C, COXFA4, CRYGD, CSDE1, CSH2, CUL2, CWC25, CYC1,
DDA1, DDX19A, DDX28, DHODH, DIDO1, DNAJA1, DPH1, DROSHA, EARS2, EFR3A, EGFR, ELOF1, ENO1, FAAP20, FANCM, FARS2, FBLIM1, FOSL1, FPGS, FRG2C, FZR1, GADD45GIP1, GGNBP2, GLMN, GNAQ,
GOLGA8M, GOLGA8R, GPAT2, GPI, GRSF1, GTF2I, GUSB, H2BC3, HAO2, HAPLN2, HAX1, HEATR3, HECTD1, HNRNPA1L2, HSBP1, HSD17B10, HSF1, ICE2, IER3IP1, IGLON5, IMPDH2, INHBE, INTS13, INTS14, INTS15,
IPPK, JUNB, KDM8, KNTC1, KRT33A, LAIR1, LARS2, LCE1B, LENG8, LGALS9, LLPH, LRRC37A2, LRRC37A3, LRRC37B, LTB4R2, LYSMD1, MARK2, MDC1, METTL17, MIPEP, MPI, MRPL12, MRPL13, MRPL15, MRPL16,
MRPL18, MRPL23, MRPL3, MRPL50, MRPL51, MRPS27, MRPS31, MRPS35, MRPS9, MSL1, MT2A, MZT2A, NAA35, NASP, NCKAP1, NCOA4, NDUFA13, NDUFA2, NDUFA6, NFE2L3, NFRKB, NPEPPS, NSUN5, NUP58, OR10A4,
OR4K1, OTUD5, OVGP1, PALB2, PARS2, PCGF2, PDCL3, PDZK1, PHF12, PIGS, PIK3CA, PLEKHM1, PMM2, PNKP, POLR1D, POM121, POTEH, PPCDC, PPME1, PRORP, PRPF39, PRUNE1, PTCD1, PTOV1, QRSL1,
RAB6A, RANBP1, RB1CC1, RBM10, RCC1L, REEP1, REM1, RFK, RMI2, RMND5A, RNF123, RNF168, RNF212B, RPE65, RPUSD4, RSPH9, SAP130, SCNM1, SDHAF2, SETD2, SFTA2, SHLD2, SIGLEC11, SLC16A5, SLC25A19,
SLC25A26, SLC33A1, SLC4A7, SMS, SPACDR, SPAG5, SPATA31A3, SPATA31A7, SREK1, SSBP1, STAMBP, STARD7, STH, STX4, STXBP3, SYT5, TACC3, TBL1XR1, TEFM, TEN1, TGFBRAP1, THAP5, THBS3, THOC6, TMCO6,
TMEM127, TMEM242, TMSB10, TRAF2, TRNAU1AP, TTC7A, TUBB4B, TUFM, TWF1, TXNRD1, UAP1, UBA6, UBB, UBR5, UCHL5, UFC1, UGP2, UMPS, UNC119, UQCC2, UQCRB, UQCRQ, USP19, UXS1, VKORC1L1,
VPS36, WDR26, WDR73, XRCC2, YME1L1, YTHDF2, ZC3H13, ZFR, ZNF236, ZNF511, ZNF638, ZRANB2, ZW10
